granulomatous disease, chronic, autosomal recessive, cytochrome b-positive, type 1
Homo sapiens, GenCC gene-disease validity submissions

Identifier: MONDO:0009309

Genes (1):
- NCF1 (neutrophil cytosolic factor 1): strong (autosomal recessive, Labcorp Genetics (formerly Invitae)) PMID:2011585 PMID:10706888; strong (autosomal recessive, PanelApp Australia) PMID:2011585 PMID:10706888
